Ovotesticular Differences of Sex Development
Homo sapiens, DisGeNET, all sources

UMLS: C4288538
Class: Congenital Abnormality

Score below 0.1, mostly text-mined (6):
SRY, NR5A1, SOX9, DMRT1, ESR2, SOX8
